Curated Gene Ontology annotations of one organism
Evidence codes: EXP inferred from experiment; IDA direct assay

venom-mediated activation of voltage-gated sodium channel activity (biological process, GO:0044494)
- Q2I2Q5 (Iota-conotoxin LtIIIA): involved in, IDA PMID:19562324

venom-mediated inhibition of voltage-gated sodium channel activity (biological process, GO:0044493)
- Q1A3R1 (Mu-conotoxin Lt5d): involved in, IDA PMID:17961831

extracellular region (cellular component, GO:0005576)
- Q2I2P4 (Conotoxin Lt9a): located in, EXP PMID:16908117
- Q1A3R1: located in, IDA PMID:17961831
- Q2I2Q5: located in, IDA PMID:19562324

sodium channel inhibitor activity (molecular function, GO:0019871)
- Q1A3R1: enables, IDA PMID:17961831

toxin activity (molecular function, GO:0090729)
- Q1A3R1: enables, IDA PMID:17961831
- Q2I2Q5: enables, IDA PMID:19562324

Organism: Conus litteratus
